Gene set: mif
Organism: Homo sapiens
Source: Harmonizome dataset GeneRIF Biological Term Annotations
Set type: biological term
Association: gene-biological term associations from literature-supported statements describing functions of genes
Measurement: association by literature curation
macrophage migration inhibitory factor (glycosylation-inhibiting factor). This gene encodes a lymphokine involved in cell-mediated immunity, immunoregulation, and inflammation. It plays a role in the regulation of macrophage function in host defense through the suppression of anti-inflammatory effects of glucocorticoids. This lymphokine and the JAB1 protein form a complex in the cytosol near the peripheral plasma membrane, which may indicate an additional role in integrin signaling pathways. [provided by RefSeq, Jul 2008] (NCBI Entrez Gene Database, 4282)

Genes (73):
- BCL2L11 (BCL2 like 11)
- MIR451A (microRNA 451a)
- CYP19A1 (cytochrome P450 family 19 subfamily A member 1)
- TXN (thioredoxin)
- TLR4 (toll like receptor 4)
- GNB2 (G protein subunit beta 2)
- ITGB3 (integrin subunit beta 3)
- RPS19 (ribosomal protein S19)
- EPAS1 (endothelial PAS domain protein 1)
- DCT (dopachrome tautomerase)
- CXCR4 (C-X-C motif chemokine receptor 4)
- SP1 (Sp1 transcription factor)
- CREB1 (cAMP responsive element binding protein 1)
- CXCL12 (C-X-C motif chemokine ligand 12)
- NFKB1 (nuclear factor kappa B subunit 1)
- ABCA1 (ATP binding cassette subfamily A member 1)
- NFE2L2 (NFE2 like bZIP transcription factor 2)
- IL17A (interleukin 17A)
- IL6 (interleukin 6)
- CRP (C-reactive protein)
- CXCR2 (C-X-C motif chemokine receptor 2)
- HIF1A (hypoxia inducible factor 1 subunit alpha)
- CXCL8 (C-X-C motif chemokine ligand 8)
- NME1 (NME/NM23 nucleoside diphosphate kinase 1)
- DDT (D-dopachrome tautomerase)
- CXCL11 (C-X-C motif chemokine ligand 11)
- F2 (coagulation factor II, thrombin)
- SOD2 (superoxide dismutase 2)
- MAPK14 (mitogen-activated protein kinase 14)
- JUN (Jun proto-oncogene, AP-1 transcription factor subunit)
- TP63 (tumor protein p63)
- IFNG (interferon gamma)
- CCL2 (C-C motif chemokine ligand 2)
- GRK2 (G protein-coupled receptor kinase 2)
- PARK7 (Parkinsonism associated deglycase)
- ERBB2 (erb-b2 receptor tyrosine kinase 2)
- CD74 (CD74 molecule)
- PRKAA1 (protein kinase AMP-activated catalytic subunit alpha 1)
- F2R (coagulation factor II thrombin receptor)
- CDKN1B (cyclin dependent kinase inhibitor 1B)
- TNF (tumor necrosis factor)
- HLA-A (major histocompatibility complex, class I, A)
- MBL2 (mannose binding lectin 2)
- CCND1 (cyclin D1)
- HSP90AA1 (heat shock protein 90 alpha family class A member 1)
- BSG (basigin (Ok blood group))
- STK11 (serine/threonine kinase 11)
- IL17F (interleukin 17F)
- GREM1 (gremlin 1, DAN family BMP antagonist)
- HBP1 (HMG-box transcription factor 1)
- GFER (growth factor, augmenter of liver regeneration)
- MMP9 (matrix metallopeptidase 9)
- MIF (macrophage migration inhibitory factor)
- TNFSF11 (TNF superfamily member 11)
- HERPUD1 (homocysteine inducible ER protein with ubiquitin like domain 1)
- GZMB (granzyme B)
- LEP (leptin)
- COPS5 (COP9 signalosome subunit 5)
- ITGAV (integrin subunit alpha V)
- HSF1 (heat shock transcription factor 1)
- THBD (thrombomodulin)
- BNIPL (BCL2 interacting protein like)
- USO1 (USO1 vesicle transport factor)
- CDKN2A (cyclin dependent kinase inhibitor 2A)
- VEGFA (vascular endothelial growth factor A)
- ABCB1 (ATP binding cassette subfamily B member 1)
- CAVIN1 (caveolae associated protein 1)
- TP53 (tumor protein p53)
- IL1B (interleukin 1 beta)
- ICAM1 (intercellular adhesion molecule 1)
- MMP1 (matrix metallopeptidase 1)
- NAMPT (nicotinamide phosphoribosyltransferase)
- NCOA3 (nuclear receptor coactivator 3)
